Organism: Homo sapiens
Source: ChEA3 tissue library, breast
Content: genes co-expressed with the factor in samples of this tissue

Co-expressed genes (300):
NFATC4, BHLHE40, SLC22A17, IKBKB, GLI3, FCGRT, COL6A1, MMP2, EVA1B, THBS2, AFF3, RERE, BTG2, KIAA1217, COL1A2, STK32B, SLC44A4, ZFP36L1, AEBP1, ANO1, COL6A2, PDGFRB, MAGED2, TPCN1, SLC7A8,
SNRNP70, EFEMP2, TSHZ3, SUSD6, GASK1B, RNASE4, GABBR1, SMOC2, TSPOAP1, COL1A1, MEF2D, KDM4B, C1RL, MXRA8, CISH, ZSCAN18, NFIC, COL16A1, IGSF8, ADAMTS2, CERS4, BCAM, MAPT, TIMP3, CTSO,
SELENOP, TMEM98, GLT8D2, RAI2, AHSA2P, TCIM, SELENOM, AZGP1, CXCL14, NISCH, COL8A2, FKBP10, RUNX1, DNALI1, ARHGEF25, CTHRC1, ECHDC2, EMILIN1, HDAC7, SPARCL1, RHOB, NBL1, LRIG1, ISLR, IFT140,
CIRBP, MLLT6, DCN, LTBP2, LENG8, EFHD1, LPAR6, STAT6, SHC2, SFRP2, RCN3, COL5A2, FRY, MBD6, MUM1, ANTXR1, CTSK, BBS1, GEM, COL3A1, SELENON, CLSTN2, DCAF8, LDLRAD3, ELOVL5,
PCED1A, PDGFRA, GFOD3P, SH3PXD2B, MS4A7, ACTA2, TCF4, TMEM198B, COL6A3, SPARC, EBF4, MIDN, IRX5, CALCOCO1, C1S, PTPRT, LZTR1, TMEM8B, SERPING1, TGFB3, LUM, IL1R1, COL5A1, SERPINA3, PARP3,
HPN, CORO6, RBPMS, NID1, CELSR1, THY1, LTBP3, C1orf21, TMEM25, CLEC11A, PCOLCE, VPS39, RBM6, DACH1, MNMIP1, KIAA0040, BET1L, NUCB1, CSAD, TFAP2A, HTRA3, ZDHHC1, CCNG2, PRRX1, C1R,
PHF12, FBXL7, CCDC74B, MEIS3, TMEM204, CCNL2, SLC35E2B, STAT2, PIP5K1C, TSPAN9, C4A, THSD4, FHIP2B, JCAD, NPIPA1, AC005077.14, LAMB2, TMEM119, MS4A14, FAP, SLC12A7, STEAP2, DNAJB2, BGN, WDTC1,
TTLL3, COL5A3, STK36, AP2A2, ITGB5, CPLX1, SORBS3, PLD3, DDX17, MRC2, RFX8, ITPR1, IL13RA1, CLK1, SMARCD3, TNRC18P1, TNFRSF14, APBB3, PLVAP, PODN, POSTN, CRISPLD2, ADD1, ARHGEF40, DENND2B,
IRX3, RUSF1, C4B, FMOD, TPSAB1, TRIB1, SRSF5, CD81, FAAH, RGL2, IRF2BP2, ASPN, ZNF853, SETBP1, DACT1, C1QTNF5, CD93, LMCD1, SYNGAP1, SRRM2, SERPINF1, ARHGAP1, APBB1, ENG, DTX3,
POFUT2, PLXNB1, NOVA1, RP11-949J7.8, JUN, ZBTB7B, PGGHG, MXRA5, PIGQ, CYBRD1, DPYSL3, ZNF251, MMP11, LMOD1, COL4A2, GALNT6, ATP8A2P1, TMEM26, P3H3, H6PD, CCDC74A, ARMCX2, AKAP17A, NTN4, PDZRN3,
HERC2P2, TMEM259, ADAM33, ENGASE, COMP, DUSP16, ADGRA2, IGFBP7, DCHS1, CAMTA2, MZF1, HIC1, CRTC3, VASH1, EVL, ZNF703, ECE1, CDH11, CTSF, TRIM3, RP11-903H12.5, MAN2B2, ZNF862, AKAP8L, STAT3,
OLFML2B, COL15A1, CPXM2, SPON1, TRPM4, P4HTM, TIMP1, CGNL1, SIRT3, AMY2B, KIAA0319L, COL4A1, INPP5J, ITGBL1, ADAM12, PRR12, ARHGEF17, RORC, POLI, INTS3, PLEKHH3, PHF11, CASZ1, CBX7, C20orf96

Transcription factor: TBX3 (T-box transcription factor 3)
